Curated Gene Ontology annotations of one organism
Evidence codes: ISS sequence or structural similarity

cytoplasm (cellular component, GO:0005737)
- SRY (Sex-determining region Y protein): located in, ISS

nuclear speck (cellular component, GO:0016607)
- SRY: located in, ISS

nucleus (cellular component, GO:0005634)
- SRY: located in, ISS

Organism: Crocidura suaveolens
